Set: precocious seam cell fusion WBPhenotype:0000167
Species: Caenorhabditis elegans
Database: WormEnrichr library RNAi Phenotypes WormBase 2018
Set type: genes associated with a phenotype

Genes (11):
- cul-1 (Cullin-1)
- kin-20 (Casein kinase I isoform delta)
- rbx-2 (RING-box protein 2)
- daf-12 (Nuclear hormone receptor HR3;Nuclear hormone receptor family member daf-12)
- nhr-23 (Nuclear hormone receptor family member nhr-23)
- lin-29 (C2H2-type domain-containing protein;Zinc finger transcription factor lin-29)
- skr-1 (Skp1-related protein)
- nhr-25 (Nuclear hormone receptor family member nhr-25)
- rbx-1 (RING-box protein 1)
- dre-1 (F-box domain-containing protein;F-box protein dre-1)
- apl-1 (Amyloid-beta-like protein)
